Organism: Homo sapiens
Source: Harmonizome dataset PFOCR Pathway Figure Associations 2024
Set type: pathway
Association: protein-pathway associations extracted from figures in published literature
Measurement: association by literature curation

Genes (7):
- IRF1 (interferon regulatory factor 1)
- IRF3 (interferon regulatory factor 3)
- IRF7 (interferon regulatory factor 7)
- MAVS (mitochondrial antiviral signaling protein)
- RIGI (RNA sensor RIG-I)
- TLR3 (toll like receptor 3)
- TLR4 (toll like receptor 4)

Set: PMC3246677__F2
Regulation of viperin expression (Pathway Figure Optical Character Recognition, )
Study: PMC3246677
Link: https://pfocr.wikipathways.org/figures/PMC3246677__F2.html
